Organism: Caenorhabditis elegans
Source: WormEnrichr library RNAi Phenotypes WormBase 2018
Set type: genes associated with a phenotype

Genes (200):
acy-1, aex-3, agef-1, apa-2, apb-1, apm-1, aps-1, aps-2, arr-1, arx-3, bcc-1, bpnt-1, C06A1.3, C11E4.7, C24H11.1, C24H11.2, C25A8.5, C27B7.7, C34F11.5, C56G2.15, cab-1, cam-1, ccb-1, cpsf-4, csnk-1,
D1081.12, D1081.4, daf-15, daf-42, daf-7, did-2, dig-1, dkf-2, dlc-1, dnbp-1, drl-1, duo-1, dys-1, eat-5, eel-1, egl-10, egl-15, egl-21, egl-3, egl-30, egl-8, epic-1, exc-6, F13A2.4, F23C8.7,
F23H11.4, F28C6.8, F35A5.8, F42G4.6, F44F4.10, F58G1.3, fer-1, figo-1, fkh-8, flp-1, frm-8, fshr-1, fsn-1, gakh-1, glr-4, gsa-1, gsk-3, gskl-2, gsp-1, H08M01.1, hgrs-1, hpk-1, hum-1, ins-19, ins-22,
ins-31, inx-10, inx-15, inx-16, inx-8, inx-9, K06H7.8, K10B4.3, ketn-1, kin-18, klc-1, let-60, let-70, lron-4, M117.3, mat-3, max-2, miro-1, mpk-1, mrp-5, mth-2, myo-1, myo-6, nab-1, nasp-1,
nemp-1, nep-1, nep-6, nlp-12, npp-6, nrfl-1, ogdh-1, osm-9, pacs-1, pamn-1, par-3, par-5, pat-6, pbo-1, pdhk-2, pdzd-8, pen-2, pept-1, pkc-1, pph-6, ppm-1.H, pptr-1, pqn-13, prx-2, pxf-1,
pxn-2, R02C2.1, R10H10.4, R12C12.9, rab-10, rab-3, rack-1, rbf-1, rfip-2, ric-4, rle-1, rpl-41.2, rpt-3, rskn-2, sad-1, sbt-1, ser-7, shc-3, skr-10, skr-3, skr-7, skr-8, skr-9, slc-36.2, slmp-1,
smap-1, smn-1, snb-1, snn-1, sorf-2, sos-1, spc-1, sphk-1, srpa-72, stam-1, syd-2, T06C10.3, T08B1.4, T20F5.7, T25B9.5, T27A3.5, T28D6.6, taf-5, tam-1, tap-1, tbc-7, tnsl-1, txt-1, ubc-25, ulp-4,
unc-10, unc-115, unc-13, unc-17, unc-18, unc-2, unc-31, unc-36, unc-64, unc-68, unc-78, usp-46, vps-20, vps-26, vps-4, wdfy-2, wdr-23, wwp-1, Y52D5A.2, Y69E1A.3, Y71H2AL.2, Y81G3A.1, Y81G3A.6, zig-7, ZK809.8

Gene set: aldicarb resistant WBPhenotype:0000017
